POU6F1 (POU class 6 homeobox 1)
Homo sapiens, ChEA3 tissue library, cervix

Content: genes co-expressed with the factor in samples of this tissue

Co-expressed genes (300):
EML6, HCN1, ZNF2, KCNN1, HSD11B1L, FN3K, APH1B, TTLL3, RP11-454F8.2, RP11-732A19.1, ODAPH, RPL3P13, RP11-73B8.1, SLC26A8, AC005752.10, FYRD1, RAB24, BSND, KIAA1958, TP53AIP1, CCDC40, SLC25A35, ADGRD2, RPL17P44, MPPE1,
RP11-532L16.1, ZBTB8OSP2, BMP8B, R3HDM2P2, NUPR1, GSDMB, PPM1M, CDC42P5, AC096775.2, MLXIPL, MRNIP, ABC7-42404400C24.1, PRDM14, G6PC2, ZNF589, RP11-134F2.7, STMND1, NACA2, SEC14L4, RP11-364B6.2, L3MBTL4, RP11-336N8.3, RP11-613M5.2, DNAH10OS, HRH4,
IFT27, SLC6A16, ELMOD3, DNAJC18, LIN7A, PHF21A, SULT1C2, SLC2A11, GCSAM, RAB4B, ADAM29, RP5-1174J21.2, HSP90AA4P, RPUSD3, CTD-2547L16.3, CCDC144CP, AC007383.6, ZNF197, RP11-44D5.1, EPB41L3, USP49, RPL34P1, RPS3AP41, CSAD, RP11-294O2.1,
HNF1A, RP5-1198O20.5, CCN6, CD200, GOLGA6L9, AC096664.1, AOC2, FTH1P12, RP11-496H15.2, MTMR9LP, ATP7B, DNAJC22, CCDC163, DNHD1, CASS4, SLC17A5, RPL34P18, RAD17P2, MTCO1P25, RPS4XP11, RPL12P14, PCDHB14, VNN3P, ZNF169, RPL17P50,
KRTAP9-6, FMO3, RBM6, RP11-26H16.1, TERF1P5, RP11-118H4.1, RPL35AP35, CD300LD, SNTG1, RPS10P16, RPL35P9, EP400P1, KIF6, STX1B, RP11-77B22.1, GS1-21A4.2, EGFL8, MSH5, SEPTIN1, TCF25, AGBL1, MSNP1, RP11-571F15.3, RP11-163E9.2, WDR59,
P3H1, RTBDN, PTPRM, ACAD10, PLCD4, PCDHGA5, F2RL2, FAM186A, RP11-452K12.6, AC112229.1, USP32P3, BCO2, CNTD1, FOXH1, CCDC17, SIDT2, RABL2B, YWHAEP5, IL23R, CAPS, RPS7P15, DDX59, GBA1LP, HSPE1P10, CCDC62,
RPS10P28, NKAPL, XPC, USP32P2, CTB-159G17.4, C8orf44, ACACB, GTF2IP1, IP6K2, COQ8A, ACTG1P17, TEKT2, CNPY4, PRORSD1P, ZNF334, KLC4, ZNF662, CEP68, BCKDHB, UNC13C, RP11-167N4.5, MTRNR2L7, NKG7, RP11-466F5.3, MTATP6P1,
ACSF2, MAN2B1, RP4-800G7.2, MRPS25, AC009302.2, RPS4XP18, MAP3K12, ANKHD1-EIF4EBP3, CWC25, SACM1L, SPRED3, PDCD7, LCTL, TMEM218, TRIM73, RPL17P43, BBS1, MCTP1, PTCHD1, BCL2L15, RPL34P6, CTD-2521M24.4, BTN3A1, VHL, ARPIN,
RP11-153M3.1, MPLKIP, NSUN5P1, RPL34P26, CCL18, AL360294.1, NQO2, PROCA1, RESF1, RP11-33O4.2, RPL19P21, ARL11, RNF24, SETD4, H3-5, RCN3, CEACAM19, TTC28, CTD-2248H3.1, DDX55, ARSG, KRABD1, RAP1BP1, CEACAMP1, RPL32P3,
SUMF1, GUCY2EP, STAR, ERICH1, LRRK2, SIGLEC15, RGPD1, DYNC1I1, ANKRD29, XCR1, SIGLEC8, DPH1, RP11-231P20.2, RP13-104F24.1, CTBS, SLC25A37, SRRM1P3, HMGB1P8, SPIRE2, CLCC1, SLC12A1, RP11-331G2.6, ASAH1, RBM44, NPIPB15,
RPL21P13, WDR19, A1CF, GOLGA2P5, LAMB2, ACBD7, ECEL1, TBX5, CABP1, FOXL2NB, GNPTG, RP11-546B8.6, C18orf32, THYN1, SPATA13, MUM1, APOC1P1, RP11-490K7.1, TMEM192, GIMAP1, AC068657.2, GRM6, FOLR3, SEPTIN6, TAS2R5,
GGA1, ATP5MGL, MPP1, RP11-864N7.2, DDX5, CRELD1, RP11-567M21.3, CEACAMP5, SLC2A5, ALPK1, AC009963.5, FOXRED1, FAXDC2, ZNF556, PI4KAP2, MTND5P8, GNRH1, TTC38, TCHP, RP1-89D4.1, GCSAML, ARG1, RPS6KL1, QRICH2, TNIP3
